sterol transfer activity
Gallus gallus, Gene Ontology annotations

Removes a sterol from a membrane or a monolayer lipid particle, transports it through the aqueous phase while protected in a hydrophobic pocket, and brings it to an acceptor membrane or lipid particle.

Identifier: GO:0120015
Synonyms: sterol carrier activity
Parent terms: is a lipid transfer activity
Child terms with annotated genes: cholesterol transfer activity (20)
Aspect: molecular function
Evidence codes: IEA electronic annotation

Genes annotated directly (2):
- OSBP (oxysterol binding protein): enables, IEA
- ARV1 (ARV1 homolog, fatty acid homeostasis modulator): enables, IEA

Further genes annotated to more specific terms (20):
- ABCG8 (ATP binding cassette subfamily G member 8)
- APOA5 (apolipoprotein A5)
- ABCA1 (ATP binding cassette subfamily A member 1)
- STARD3 (StAR related lipid transfer domain containing 3)
- CETP (cholesteryl ester transfer protein)
- APOA1 (apolipoprotein AI)
- STARD3NL (STARD3 N-terminal like)
- NPC1 (NPC intracellular cholesterol transporter 1)
- APOB (apolipoprotein B)
- GRAMD1B (GRAM domain containing 1B)
- STARD5 (StAR related lipid transfer domain containing 5)
- OSBPL2 (oxysterol binding protein like 2)
- APOA4 (apolipoprotein A4)
- SCP2 (sterol carrier protein 2)
- GRAMD1C (GRAM domain containing 1C)
- ABCG1 (ATP binding cassette subfamily G member 1)
- ABCG5 (ATP binding cassette subfamily G member 5)
- PLTP (phospholipid transfer protein)
- LOC112532644 (steroidogenic acute regulatory protein, mitochondrial-like)
- STAR (steroidogenic acute regulatory protein)
